microRNA set: spontaneous synaptic transmission (GO:0098814)
Species: Mus musculus
Database: miEAA, GO Annotations indirect mature

microRNAs (6):
- mmu-miR-190a-5p
- mmu-miR-3074-5p
- mmu-miR-19b-3p
- mmu-miR-30e-5p
- mmu-miR-3113-5p
- mmu-miR-691
